# actin cap

Organism: Mus musculus
Source: Gene Ontology annotations
Aspect: cellular component
Evidence codes: IDA direct assay; IEA electronic annotation; ISO sequence orthology

Polarized accumulation of cytoskeletal proteins (including F-actin) and regulatory proteins in a cell. An example of this is the actin cap found in Saccharomyces cerevisiae.

Genes annotated directly (4):
- Cald1 (caldesmon 1): located in, IDA PMID:2909534
- Gsn (gelsolin): located in, IEA; ISO
- Wasl (WASP like actin nucleation promoting factor): located in, IDA (part of oocyte) PMID:21874009
- Actr2 (actin related protein 2): located in, IDA (part of oocyte) PMID:21494665; IDA (part of oocyte) PMID:21874009

Identifier: GO:0030478
Parent terms: is a cellular anatomical structure; part of cortical actin cytoskeleton
